SIT1
Homo sapiens, Harmonizome dataset Pathway Commons Protein-Protein Interactions

signaling threshold regulating transmembrane adaptor 1.  (NCBI Entrez Gene Database, 27240)

Link: http://www.ncbi.nlm.nih.gov/gene/27240
Set type: interacting protein
Association: protein-protein associations from low-throughput or high-throughput protein-protein interaction data
Measurement: association by data aggregation

Genes (9):
- CSK (C-terminal Src kinase)
- FYN (FYN proto-oncogene, Src family tyrosine kinase)
- GRB2 (growth factor receptor bound protein 2)
- LCK (LCK proto-oncogene, Src family tyrosine kinase)
- NRF1 (nuclear respiratory factor 1)
- PTPN11 (protein tyrosine phosphatase non-receptor type 11)
- SYK (spleen associated tyrosine kinase)
- UBC (ubiquitin C)
- ZAP70 (zeta chain of T cell receptor associated protein kinase 70)
